Colitis
Homo sapiens, Harmonizome dataset HuGE Navigator Gene-Phenotype Associations

An inflammatory bowel disease that involves inflammation located_in colon. (Human Disease Ontology, DOID_0060180)

Set type: phenotype
Association: gene-phenotype associations by automated GWAS curation
Measurement: genetic association by text-mining

Genes (21):
APC ATG16L1 BPI CARINH F5 FAAH HP HPS1 HPS4 IL23R IRGM JAK2 LACC1 MOK NOD2 PRDM1 PTGER4 STAT5A TNFRSF1A TNFRSF1B TNFSF15
